GO term: CST complex
Species: Candida dubliniensis CD36
Database: Gene Ontology annotations
Description: A complex formed by the association of Cdc13 (CTC1 in mammals) with Stn1 in yeast (OBFC1 in mammals) and Ten1 protein (also TEN1 in mammals) with single-stranded telomeric DNA. The CST complex plays a role in telomere protection.
Identifier: GO:1990879
Parent terms: is a nuclear telomere cap complex
Aspect: cellular component
Evidence codes: IEA electronic annotation

Genes annotated directly (1):
- TEN1 (Ten1p): part of, IEA
